Organism: Saccharomyces cerevisiae S288C
Source: Saccharomyces Genome Database phenotype annotations

Genes whose perturbation gives this phenotype (4):
- NCW2 (Ncw2p): null, classical genetics PMID:27246500; null, classical genetics PMID:33945065
- PMT1 (dolichyl-phosphate-mannose-protein mannosyltransferase PMT1): null, classical genetics PMID:33945065
- PMT2 (dolichyl-phosphate-mannose-protein mannosyltransferase PMT2): null, classical genetics PMID:33945065
- PMT4 (dolichyl-phosphate-mannose-protein mannosyltransferase): null, classical genetics PMID:33945065

Phenotype: resistance to chemicals: decreased (polyhexamethylene biguanide)
Parent terms: is a resistance to chemicals: decreased
